Relations of Homo sapiens ASXL1 in curated interaction databases, through Pathway Commons

ASXL1 interacts with AAR2 (BioGRID) [PMID 32683582]; ACLY (BioGRID) [PMID 32683582]; ACTG1 (BioGRID) [PMID 36180891]; AFP (BioGRID) [PMID 36180891]; AIFM1 (BioGRID) [PMID 32683582]; AKT1 (IntAct/BioGRID) [PMID 18230642, 18624398, 33758188]; ALB (BioGRID) [PMID 36180891]; ANXA2 (BioGRID) [PMID 36180891]; APOA1 (BioGRID) [PMID 36180891]; APOA2 (BioGRID) [PMID 36180891]; APOB (BioGRID) [PMID 36180891]; APP (BioGRID) [PMID 21832049]; AR (IntAct/DIP/BioGRID) [PMID 22722839]; ARPC2 (BioGRID) [PMID 36180891]; ASH2L (DIP) [PMID 22722839]; ATAD3A (BioGRID) [PMID 32683582, 36180891]; ATP1A1 (BioGRID) [PMID 32683582]; ATP1A3 (BioGRID) [PMID 36180891]; ATP2A2 (BioGRID) [PMID 32683582]; ATP5F1A (BioGRID) [PMID 36180891]; ATP5F1B (BioGRID) [PMID 36180891]; BAG2 (BioGRID) [PMID 32683582]; BAP1 (IntAct/DIP/BioGRID) [PMID 19615732, 19815555, 20436459, 20805357, 21642991, 22897849 and 11 more]; BCLAF1 (BioGRID) [PMID 32683582]; BLZF1 (BioGRID) [PMID 32683582].
ASXL1 interacts with BMI1 (BioGRID) [PMID 29967380]; BRCA2 (BioGRID) [PMID 32683582]; BRD4 (BioGRID) [PMID 34536441]; BZW1 (BioGRID) [PMID 32683582]; C1QBP (BioGRID) [PMID 36180891]; C3 (BioGRID) [PMID 36180891]; C4A (BioGRID) [PMID 36180891]; CACYBP (BioGRID) [PMID 36180891]; CAD (BioGRID) [PMID 32683582]; CAMK2D (BioGRID) [PMID 32683582]; CAMK2G (BioGRID) [PMID 32683582]; CAMTA2 (BioGRID) [PMID 32683582]; CANX (BioGRID) [PMID 32683582]; CAPZA2 (BioGRID) [PMID 36180891]; CARM1 (BioGRID) [PMID 36180891]; CBS (BioGRID) [PMID 36180891]; CCT2 (BioGRID) [PMID 32683582, 36180891]; CCT3 (BioGRID) [PMID 36180891]; CCT5 (BioGRID) [PMID 36180891]; CCT6A (BioGRID) [PMID 36180891]; CCT7 (BioGRID) [PMID 32683582]; CCT8 (BioGRID) [PMID 32683582, 36180891]; CDK1 (BioGRID) [PMID 36180891]; CEBPA (BioGRID) [PMID 18239623]; CIP2A (BioGRID) [PMID 32683582].
ASXL1 interacts with CLTC (BioGRID) [PMID 36180891]; CNP (BioGRID) [PMID 36180891]; CSNK2A1 (BioGRID) [PMID 32683582]; CUL2 (BioGRID) [PMID 32683582]; DDB1 (BioGRID) [PMID 36180891]; DDX17 (BioGRID) [PMID 32683582, 36180891]; DDX20 (BioGRID) [PMID 32683582]; DNAAF5 (BioGRID) [PMID 32683582]; DNAJA1 (BioGRID) [PMID 36180891]; DNAJA2 (BioGRID) [PMID 32683582, 36180891]; DNAJA3 (BioGRID) [PMID 32683582]; DNAJB11 (BioGRID) [PMID 32683582]; DNPEP (BioGRID) [PMID 36180891]; DPM1 (BioGRID) [PMID 32683582]; DRG1 (BioGRID) [PMID 36180891]; DUT (BioGRID) [PMID 36180891]; DYNC1I2 (BioGRID) [PMID 36180891]; EED (IntAct/BioGRID) [PMID 22897849]; EEF1A1 (BioGRID) [PMID 36180891]; EEF1B2 (BioGRID) [PMID 36180891]; EEF1G (BioGRID) [PMID 36180891]; EEF2 (BioGRID) [PMID 36180891]; EFTUD2 (BioGRID) [PMID 32683582]; EIF1 (BioGRID) [PMID 32683582]; EIF4A1 (BioGRID) [PMID 36180891].
ASXL1 interacts with EIF4E (BioGRID) [PMID 36180891]; ELF2 (IntAct/BioGRID) [PMID 35140242]; ELF4 (IntAct/BioGRID) [PMID 35140242]; ELK3 (BioGRID) [PMID 32683582]; EMD (BioGRID) [PMID 32683582, 36180891]; ENO1 (BioGRID) [PMID 32683582, 36180891]; ERG (DIP) [PMID 22722839]; ERLIN1 (BioGRID) [PMID 32683582]; ESR1 (IntAct) [PMID 16606617]; EZH2 (IntAct/BioGRID) [PMID 22897849]; FARSA (BioGRID) [PMID 36180891]; FASN (BioGRID) [PMID 36180891]; FASTKD5 (BioGRID) [PMID 32683582]; FLII (BioGRID) [PMID 32683582]; FLNA (BioGRID) [PMID 36180891]; FOXA1 (DIP) [PMID 22722839]; FOXK1 (IntAct/BioGRID) [PMID 26416890, 27705803, 32669118, 32683582]; FOXK2 (IntAct/BioGRID) [PMID 25609649, 26416890, 27705803, 32669118, 32683582]; GAPDH (BioGRID) [PMID 36180891]; GATAD2B (BioGRID) [PMID 32683582]; GCN1 (BioGRID) [PMID 32683582]; GDI2 (BioGRID) [PMID 36180891]; GEMIN4 (BioGRID) [PMID 32683582]; GET4 (BioGRID) [PMID 32683582]; GLUL (BioGRID) [PMID 36180891].
ASXL1 interacts with GNB1 (BioGRID) [PMID 32683582]; GOLGA6L9 (IntAct/BioGRID) [PMID 32296183]; GRB2 (IntAct) [PMID 17474147]; GSR (BioGRID) [PMID 36180891]; H1-2 (BioGRID) [PMID 18258596, 36180891]; H1-3 (BioGRID) [PMID 36180891]; H1-4 (BioGRID) [PMID 36180891]; H2AC20 (BioGRID) [PMID 36180891]; H2BC12 (BioGRID) [PMID 36180891]; H4C1 (BioGRID) [PMID 36180891]; H4C11 (BioGRID) [PMID 36180891]; H4C12 (BioGRID) [PMID 36180891]; H4C13 (BioGRID) [PMID 36180891]; H4C14 (BioGRID) [PMID 36180891]; H4C15 (BioGRID) [PMID 36180891]; H4C16 (BioGRID) [PMID 36180891]; H4C2 (BioGRID) [PMID 36180891]; H4C3 (BioGRID) [PMID 36180891]; H4C4 (BioGRID) [PMID 36180891]; H4C5 (BioGRID) [PMID 36180891]; H4C6 (BioGRID) [PMID 36180891]; H4C8 (BioGRID) [PMID 36180891]; H4C9 (BioGRID) [PMID 36180891]; HADHA (BioGRID) [PMID 36180891]; HAND1 (BioGRID) [PMID 32683582].
ASXL1 interacts with HBG1 (BioGRID) [PMID 36180891]; HCFC1 (IntAct/BioGRID) [PMID 26416890, 27705803, 32669118, 32683582]; HEY2 (BioGRID) [PMID 32683582]; HMGA2 (BioGRID) [PMID 36180891]; HMGN2 (IntAct/BioGRID) [PMID 30021884, 36180891]; HNRNPA1 (BioGRID) [PMID 36180891]; HNRNPF (BioGRID) [PMID 36180891]; HNRNPH1 (BioGRID) [PMID 36180891]; HNRNPU (BioGRID) [PMID 36180891]; HPRT1 (BioGRID) [PMID 36180891]; HSP90AA1 (BioGRID) [PMID 36180891]; HSP90AB1 (BioGRID) [PMID 36180891]; HSPA14 (BioGRID) [PMID 36180891]; HSPA1A (BioGRID) [PMID 36180891]; HSPA1B (BioGRID) [PMID 36180891]; HSPA5 (BioGRID) [PMID 36180891]; HSPA7 (BioGRID) [PMID 36180891]; HSPA8 (BioGRID) [PMID 36180891]; HSPA9 (BioGRID) [PMID 36180891]; HSPB1 (BioGRID) [PMID 32683582]; HSPD1 (BioGRID) [PMID 32683582, 36180891]; HUWE1 (BioGRID) [PMID 36180891]; IMPDH2 (BioGRID) [PMID 32683582, 36180891]; ING4 (BioGRID) [PMID 32683582]; IPO7 (BioGRID) [PMID 32683582].
ASXL1 interacts with IPO9 (BioGRID) [PMID 32683582]; IRS4 (BioGRID) [PMID 36180891]; ISOC1 (BioGRID) [PMID 36180891]; ISOC2 (BioGRID) [PMID 36180891]; KDM6A (DIP/BioGRID) [PMID 22722839, 29785026]; KHSRP (BioGRID) [PMID 36180891]; KMT2A (DIP) [PMID 22722839]; KMT2C (BioGRID) [PMID 29785026]; KMT2D (DIP) [PMID 22722839]; KPNA2 (BioGRID) [PMID 36180891]; KPNB1 (BioGRID) [PMID 36180891]; LTN1 (BioGRID) [PMID 32683582]; MAPK6 (BioGRID) [PMID 32683582]; MARCHF5 (BioGRID) [PMID 34964862]; MAT2A (BioGRID) [PMID 36180891]; MBD5 (IntAct/BioGRID) [PMID 27705803, 36180891]; MBD6 (IntAct/BioGRID) [PMID 27705803, 36180891]; MCM7 (BioGRID) [PMID 32683582]; MIF (BioGRID) [PMID 36180891]; MMS19 (BioGRID) [PMID 32683582]; MTAP (BioGRID) [PMID 36180891]; MTCH2 (BioGRID) [PMID 36180891]; MTHFD1 (BioGRID) [PMID 36180891]; MXD4 (BioGRID) [PMID 32683582]; MYCBP (BioGRID) [PMID 32683582].
ASXL1 interacts with NCAPD2 (BioGRID) [PMID 32683582]; NCK1 (IntAct) [PMID 17474147]; NCL (BioGRID) [PMID 36180891]; NDUFA10 (BioGRID) [PMID 36180891]; NDUFA5 (BioGRID) [PMID 36180891]; NDUFA8 (BioGRID) [PMID 36180891]; NDUFS1 (BioGRID) [PMID 36180891]; NME2 (BioGRID) [PMID 36180891]; NPM1 (BioGRID) [PMID 32683582]; NR3C1 (IntAct) [PMID 16606617]; NRBF2 (BioGRID) [PMID 32683582]; NTPCR (BioGRID) [PMID 36180891]; NUP62 (BioGRID) [PMID 32683582]; NUP93 (BioGRID) [PMID 32683582]; OGT (IntAct/BioGRID) [PMID 26416890, 27705803, 32669118]; P4HB (BioGRID) [PMID 32683582]; PA2G4 (BioGRID) [PMID 32683582]; PAICS (BioGRID) [PMID 36180891]; PARK7 (BioGRID) [PMID 36180891]; PCBP1 (BioGRID) [PMID 36180891]; PCBP2 (BioGRID) [PMID 36180891]; PCNA (BioGRID) [PMID 36180891]; PDCD2L (BioGRID) [PMID 36180891]; PGAM5 (IntAct/BioGRID) [PMID 27705803]; PHB2 (BioGRID) [PMID 36180891].
ASXL1 interacts with PHGDH (BioGRID) [PMID 32683582, 36180891]; PKM (BioGRID) [PMID 36180891]; POLR2B (BioGRID) [PMID 32683582]; PPIA (BioGRID) [PMID 36180891]; PPP2CA (BioGRID) [PMID 36180891]; PRAME (BioGRID) [PMID 32683582]; PRDX1 (BioGRID) [PMID 36180891]; PRDX2 (BioGRID) [PMID 36180891]; PRDX6 (BioGRID) [PMID 36180891]; PRKAR1A (BioGRID) [PMID 32683582]; PRKDC (BioGRID) [PMID 36180891]; PRPF8 (BioGRID) [PMID 32683582]; PRPS2 (BioGRID) [PMID 33961781]; PRSS1 (BioGRID) [PMID 36180891]; PSMC2 (IntAct/BioGRID) [PMID 27705803]; PSMC3 (BioGRID) [PMID 32683582]; PSMC3IP (BioGRID) [PMID 36180891]; PSMC4 (IntAct/BioGRID) [PMID 27705803]; PSMC5 (IntAct/BioGRID) [PMID 27705803]; PSMC6 (IntAct/BioGRID) [PMID 27705803]; PSMD8 (IntAct/BioGRID) [PMID 27705803]; PSME3 (BioGRID) [PMID 36180891]; PTBP1 (BioGRID) [PMID 32683582]; RAN (BioGRID) [PMID 36180891]; RANGAP1 (BioGRID) [PMID 36180891].
ASXL1 interacts with RARA (IntAct/BioGRID) [PMID 16606617, 32683582]; RARB (IntAct) [PMID 16606617]; RBBP4 (BioGRID) [PMID 32683582, 36180891]; RBFOX2 (BioGRID) [PMID 32683582]; RBMX (BioGRID) [PMID 36180891]; RCC2 (BioGRID) [PMID 36180891]; RCN2 (BioGRID) [PMID 32683582]; RICTOR (BioGRID) [PMID 32683582]; RLIM (BioGRID) [PMID 32683582]; RNF2 (BioGRID) [PMID 29967380]; RPL39 (IntAct/BioGRID) [PMID 27705803]; RPS10 (BioGRID) [PMID 36180891]; RPS17 (BioGRID) [PMID 32683582]; RPS18 (BioGRID) [PMID 36180891]; RPS19 (BioGRID) [PMID 36180891]; RPS27A (BioGRID) [PMID 36180891]; RPS3 (BioGRID) [PMID 36180891]; RPS5 (BioGRID) [PMID 36180891]; RPS7 (BioGRID) [PMID 36180891]; RUVBL2 (BioGRID) [PMID 36180891]; SDHA (BioGRID) [PMID 36180891]; SEC61A1 (BioGRID) [PMID 32683582]; SEPTIN2 (BioGRID) [PMID 36180891]; SERPINA3 (BioGRID) [PMID 36180891]; SF3A1 (BioGRID) [PMID 36180891].
ASXL1 interacts with SF3A3 (BioGRID) [PMID 32683582]; SF3B2 (BioGRID) [PMID 36180891]; SF3B3 (BioGRID) [PMID 36180891]; SFXN3 (BioGRID) [PMID 32683582]; SLC16A1 (BioGRID) [PMID 32683582]; SLC1A5 (BioGRID) [PMID 32683582]; SLC25A1 (BioGRID) [PMID 32683582]; SLC25A10 (BioGRID) [PMID 32683582]; SLC25A12 (BioGRID) [PMID 32683582]; SLC25A13 (BioGRID) [PMID 32683582, 36180891]; SLC25A15 (BioGRID) [PMID 32683582]; SLC25A3 (BioGRID) [PMID 32683582]; SLC25A5 (BioGRID) [PMID 36180891]; SLC3A2 (BioGRID) [PMID 32683582]; SND1 (BioGRID) [PMID 32683582]; SNU13 (BioGRID) [PMID 36180891]; SRPK1 (IntAct/BioGRID) [PMID 23602568]; SSR4 (BioGRID) [PMID 32683582]; SSRP1 (BioGRID) [PMID 32683582]; STAT3 (BioGRID) [PMID 21988832]; STOML2 (BioGRID) [PMID 32683582, 36180891]; SUZ12 (IntAct) [PMID 22897849]; TCP1 (BioGRID) [PMID 36180891]; TGM2 (BioGRID) [PMID 32683582]; TMPO (BioGRID) [PMID 36180891].
ASXL1 interacts with TNIP2 (BioGRID) [PMID 27609421]; TNPO1 (BioGRID) [PMID 32683582]; TNPO3 (BioGRID) [PMID 32683582]; TRIM28 (BioGRID) [PMID 36180891]; TRIP13 (BioGRID) [PMID 32683582]; TRMT112 (BioGRID) [PMID 36180891]; TSNAX (BioGRID) [PMID 36180891]; TTC27 (BioGRID) [PMID 32683582]; TUBA1B (BioGRID) [PMID 36180891]; TUBA1C (IntAct/BioGRID) [PMID 27705803]; TUBB (BioGRID) [PMID 36180891]; TUBB4B (BioGRID) [PMID 36180891]; TUFM (BioGRID) [PMID 36180891]; UBA52 (BioGRID) [PMID 36180891]; UBB (BioGRID) [PMID 36180891]; UBC (BioGRID) [PMID 26416890, 36180891]; UQCRC2 (BioGRID) [PMID 32683582]; USP11 (BioGRID) [PMID 36180891]; VARS1 (BioGRID) [PMID 32683582]; VCP (BioGRID) [PMID 36180891]; VDAC1 (BioGRID) [PMID 36180891]; VDAC2 (BioGRID) [PMID 36180891]; VENTX (BioGRID) [PMID 32683582]; VIM (BioGRID) [PMID 36180891]; VIRMA (BioGRID) [PMID 29507755].
ASXL1 interacts with VPS35 (BioGRID) [PMID 36180891]; WDR5 (BioGRID) [PMID 36180891]; XPO1 (BioGRID) [PMID 32683582]; XPO5 (BioGRID) [PMID 32683582]; XPOT (BioGRID) [PMID 32683582]; XRCC6 (BioGRID) [PMID 32683582, 36180891]; YBX1 (BioGRID) [PMID 36180891]; YWHAZ (BioGRID) [PMID 36180891]; YY1 (IntAct/BioGRID) [PMID 35140242]; ZBTB7B (BioGRID) [PMID 32683582]; ZNF317 (BioGRID) [PMID 32683582]; ZRANB1 (BioGRID) [PMID 35944360].
ASXL1 is in a complex with BAP1 (IntAct) [PMID 14681455, 20436459]; HCFC1 (CORUM) [PMID 29556021]; OGT (CORUM) [PMID 29556021].